Immature B cell, Bone marrow
Mus musculus, CellMarker 2.0

Cell Ontology: CL:0000816
Papers: LncRNA00492 is required for marginal zone B-cell development. Immunology 2021 (PMID 34435359) | Whole-Transcriptome Profiling and circRNA-miRNA-mRNA Regulatory Networks in B-Cell Development. Frontiers in immunology 2022 (PMID 35386709)
Tissue: Bone marrow
Condition: normal

Marker genes (3):
- Igkv14-126 (immunoglobulin kappa variable 14-126): reported as IgM; experiment (PMID 34435359, 35386709)
- Ptprc (protein tyrosine phosphatase receptor type C): reported as B220; experiment (PMID 34435359)
- Spn (sialophorin): experiment (PMID 35386709)
